axon arborization (GO:0140060)
Danio rerio, FishEnrichr library GO Biological Process GeneRIF

Set type: genes linked to the term through PubMed papers that mention both

Genes (9):
192346, casp3a, casp9, cdh4, gle1, mycbp2, pcdh18b, robo2, slit1a
